Organism: Xenopus tropicalis
Source: Alliance of Genome Resources disease annotations
Evidence codes: IEA electronic annotation

Associated genes (1):
- coq9 (coenzyme Q9): implicated via orthology, IEA based on COQ9 (Hsa)

Disease: primary coenzyme Q10 deficiency 5
A primary coenzyme Q10 deficiency that has material basis in an autosomal recessive mutation of the COQ9 gene on chromosome 16q21.
Identifier: DOID:0070242
Synonyms: COQ10D5; COQ9-RELATED CONDITION; COQ9-RELATED DISORDERS; encephalopathy-hypertrophic cardiomyopathy-renal tubular disease syndrome; ORDO:319678
Parent terms: is a coenzyme Q10 deficiency disease
